Organism: Dictyostelium discoideum
Source: Gene Ontology annotations
Aspect: biological process
Evidence codes: IEA electronic annotation; IMP mutant phenotype

Genes annotated directly (2):
- gchA (GTP cyclohydrolase I): involved in, IEA
- sr (sepiapterin reductase): acts upstream of or within, IMP PMID:15896778

Further genes annotated to more specific terms (14):
- pcbd (pterin-4-alpha-carbinolamine dehydratase)
- shmt2 (serine hydroxymethyltransferase)
- DDB_G0286755 (dihydrofolate reductase)
- DDB_G0278993 (hypothetical protein)
- qdpr (dihydropteridine reductase)
- folC (folylpolyglutamate synthase)
- DDB_G0279137 (methylenetetrahydrofolate reductase)
- shmt1 (serine hydroxymethyltransferase)
- fthS (formate-dihydrofolate ligase)
- DDB_G0283121 (methenyl tetrahydrofolate cyclohydrolase / NADP-dependent methylene H4F dehydrogenase)
- fol1 (dihydro-6-hydroxymethylpterin pyrophosphokinase)
- DDB_G0280291 (methenyl tetrahydrofolate cyclohydrolase / NADP-dependent methylene H4F dehydrogenase)
- ptsA (6-pyruvoyltetrahydropterin synthase)
- thfA (methylenetetrahydrofolate dehydrogenase (NAD+))

GO term: pteridine-containing compound biosynthetic process
The chemical reactions and pathways resulting in the formation of any compound containing pteridine (pyrazino(2,3-dipyrimidine)), e.g. pteroic acid, xanthopterin and folic acid.
Identifier: GO:0042559
Synonyms: pteridine and derivative biosynthesis; pteridine and derivative biosynthetic process; pteridine-containing compound anabolism; pteridine-containing compound biosynthesis; pteridine-containing compound formation; pteridine-containing compound synthesis
Parent terms: is a biosynthetic process; is a pteridine-containing compound metabolic process
Child terms with annotated genes: tetrahydrobiopterin biosynthetic process (7); folic acid-containing compound biosynthetic process (12)
